Organism: Bos taurus
Source: Gene Ontology annotations
Aspect: molecular function
Evidence codes: IBA biological aspect of ancestor; IEA electronic annotation

Genes annotated directly (1):
- TKFC (triokinase and FMN cyclase): enables, IEA; IBA

GO term: glycerone kinase activity
Catalysis of the reaction: ATP + glycerone = ADP + glycerone phosphate + 2 H+.
Identifier: GO:0004371
Parent terms: is a kinase activity; is a phosphotransferase activity, alcohol group as acceptor
